SNU1033
Homo sapiens, Harmonizome dataset DepMap CRISPR Gene Dependency

cell line derived from large_intestine (Cancer Cell Line Encyclopedia)

Link: https://depmap.org/portal/cell_line/ACH-000286
Set type: cell line
Association: gene-cell line associations by sensitivity of cell line to gene knockdown
Measurement: relative cell proliferation

Genes (1029):
SLC49A3, KDM4D, DGKQ, WIPF3, MAP3K5, OR52H1, NCKAP5, TSPAN6, STOML3, OSR1, TXNDC15, TIFA, GM2A, TSHZ3, SCNN1G, SHPRH, HOXD3, ACADM, SLC18A1, VN1R2, ANXA6, GPR32, CLDN10, PGK2, NPAS2,
PPP4R3B, GRAP2, ASCL2, TMED9, MYOM3, CTHRC1, ADGRB1, GRIPAP1, PCDHB3, CDKN1B, CFAP61, PIP5K1C, ZDHHC13, KCNH6, CD80, ENOPH1, FHOD3, SLC25A48, ADAMTS5, TFR2, TSSC4, C16orf96, PCGF3, ALKBH6, FBXO40,
PLCL1, CRISPLD2, PLEKHG3, PCBP4, LHX9, MYH7, PCMT1, TSKU, HTR1B, KLHL36, FAM241B, HSD17B7, CERT1, LNPEP, ID4, ZNF837, TCF21, TANGO2, DEDD2, SEZ6L2, DUSP3, ART3, C10orf71, CEP72, HDGF,
CLIP2, MASP1, DHX58, TAFA3, ZNF441, PHOSPHO1, CIB2, NIF3L1, TMEM182, ITIH2, N4BP2, USF3, MMP9, UNKL, CPT1C, ZP2, IL20, PDE7B, FYRD1, SLITRK6, PNPLA5, SOX21, TTC7B, MMP26, STK32A,
MTMR12, JAK3, LRRC63, TRIM4, UGT2A1, TMEM229B, SLC30A10, ZNF443, FREM2, RAB11FIP5, SMPDL3B, BLMH, ZNF26, RNF17, CUZD1, NRARP, KCNQ1, C6orf89, SCAF8, TDRD5, CDK8, KANK3, DLK2, HECA, ZNF491,
NEK11, CCDC120, WDFY4, KCNK3, HAAO, ZNF799, ARHGEF2, ST6GALNAC2, PLA2R1, RASL12, IGFBP7, RFX8, CCDC149, ADAM18, KDM6A, DPEP3, CABP5, SQLE, GIPR, MOSMO, SOWAHD, RAET1G, TMLHE, MB, HYCC2,
PLEKHG1, ZNF396, METTL24, DCLRE1A, CYP27C1, NSD1, SLC25A15, HPGD, SLC26A1, ACP5, SULF1, MTX3, SHH, CNGA1, ZNF114, TLL2, CDK17, TIA1, HOXD10, LIFR, C22orf39, SLC1A7, SP5, POGLUT2, CLEC18B,
DENND4C, FEV, SSTR3, DALRD3, ZFAND4, F11R, SLC27A1, CDYL2, GDPD5, KLK15, SPG11, SERPINB7, GDAP1L1, C3orf52, HDAC4, HYI, CHRM4, WDPCP, RIC8B, NR3C2, C19orf47, PLA2G4F, IVL, SLCO2A1, MMP1,
TP53I13, XIRP2, TCIRG1, ACTBL2, ARHGAP33, SLC5A10, ATP9B, WASF3, AGBL5, RALY, CUTA, TTC39C, ACOXL, CSPG5, GPR153, CASR, TTC23L, HDAC11, PPP4R4, SPACA7, WRAP73, EFCAB6, CSF1, MTSS2, DNAJB13,
PTPN3, EPN3, OTX1, CTAGE1, SLC26A6, SIL1, ZNF778, NMU, OXGR1, TM9SF4, SPAG4, FLVCR2, RHOBTB2, OR4C13, PHIP, MIIP, A3GALT2, ZNF260, PDP2, ARAF, FGFBP2, OR10V1, ARFGAP3, CSNK1G3, GDAP1,
ARMC8, GLTP, PANX1, CRYBA1, TTLL11, CHRNA1, LHX2, PLEKHF1, PLPP7, FCER2, GPR151, FHIP2B, CELA1, GIT2, ALDH16A1, PDE2A, FIMP1, KRTAP26-1, VEPH1, C8orf82, PIK3C2G, BAX, LMNB2, ZNF41, TRIM55,
IL2, S100Z, WDR93, APCDD1, PPARA, ERCC5, DNAH9, GLYAT, GSTCD, NINJ1, SULT1C3, LBHD1, BPHL, UBE2QL1, INAVA, STK39, SDC1, DNAJB12, FOXL2, CGRRF1, ARMH4, DEFB126, SLC35E1, GMPR2, CPT1A,
OCLN, ACHE, C1orf52, ASZ1, VAPA, PLD2, LRRC39, ZNF865, PPL, OR1N2, ARHGAP30, RTL9, ACADS, CEBPB, SFXN2, P2RY2, NPC2, RAET1L, MDGA1, ALKAL1, SLC13A2, DYDC1, CDKN1C, MAP3K7, LRRC34,
KLF9, LIPG, CNNM3, RAB2A, PSORS1C1, AWAT1, RNF41, CDHR2, ONECUT2, IL1A, CETP, FTO, FDFT1, PLCH1, KNDC1, ANGPTL2, SPATS1, OBI1, NRG2, TSPAN16, MYO5A, NID2, CCNE1, HIF3A, UBAP1L,
LYPD1, CIART, PTGER1, GABRR2, DNAH11, ACTA2, SLC32A1, ZNF836, JPT1, PRSS36, SLC48A1, RMC1, EGFLAM, CIPC, MINK1, USP45, TPPP3, FTL, CCDC92, RAB15, ORAI3, NUDT8, FAM168B, TAS2R8, ZNF589,
FZD7, TMEM238, NYAP2, KCNJ11, LSS, FAM161A, CCER1, TENT4A, OR4C12, GNMT, DOP1A, THPO, CBY1, ZNF141, CD40, PKD1L1, AP1G1, RTBDN, SLC22A8, IRX4, SCMH1, CCDC74B, MOK, SH3YL1, SPZ1,
SIGLEC12, PPP1R3F, STIP1, PSMA8, OSBPL7, UCP3, EPS8L2, CFAP418, MTF2, SLC6A7, AP3B1, TM7SF3, KIFC2, MIEN1, A2M, AOC2, TREM2, PSMB8, MESP2, EIF1B, EMSY, NOS2, DOCK5, GOLGA5, LRP2,
TMEM219, GRIN2A, FMO4, MSANTD1, NCOA6, WFDC3, CUBN, L3MBTL1, PKN1, KNCN, CEP95, GDE1, SPTLC2, LOXL3, PCSK1, SRXN1, ECRG4, GATD3, OR5A1, DTNA, ANG, GLB1, ASCL5, HMCN1, KCNE1,
GNAT1, SPINDOC, RAB40A, SLC30A5, TWF2, CALHM2, SERPINB3, CLINT1, AKAP8, SLC27A4, ZNF408, MAP1S, ZMYND12, VPS4B, TMEM38A, ADCK5, ETFDH, RAB9B, TMEM26, GDPD1, LAPTM4A, ATP6V0E1, CASS4, PGCKA1, PCDH11X,
CREBL2, BSN, ZNF223, NECAB3, ZKSCAN3, CCNI, LMTK3, WNT9B, F2, KIF26B, UGT2A3, TTC29, RBM3, RALBP1, BMP8B, DHX32, PEAR1, LOXL1, RIPOR3, PHLDA1, CLEC4M, TJAP1, HEMGN, ALDH2, RGL2,
CTNNB1, BFSP1, KIR2DL4, SLC22A17, USP11, UBA7, SASH1, ZNF609, EFR3B, RAI14, LACTB2, OR1G1, SPATA9, MUS81, UBR1, SHD, GOLGA7B, CORO1B, CHRND, TMEM255A, CYSLTR2, PPIAL4G, CDKN2D, AMZ1, MAP7,
BICRAL, GRHL2, AKT1S1, AMHR2, ST6GALNAC6, MYO1B, TPRN, CALHM3, ECM2, OR2A14, TAAR6, GDF3, UBE2K, OR1D5, RAI1, DSC3, IAH1, VTA1, CYP2J2, SPRING1, SOHLH1, TBC1D2B, GPR158, STARD13, LSR,
CCL24, GABRP, TNFRSF10C, AKAP12, HS6ST2, BICD1, SPINK4, SYNJ1, MTFR2, NF1, FHOD1, UHRF2, ACTRT1, IL17RA, POLE4, CCDC81, MTMR4, ZNF383, GPRC5A, S100A1, CCDC88B, WNK3, NHSL1, SCHIP1, BRK1,
FOXE3, IQCN, SPIC, AKAP4, DYNLT3, SNX4, VSNL1, GPRIN1, ST8SIA2, AQP11, CCM2L, CHRNB1, DDHD1, TTC21B, INO80E, DDI1, SIGLEC5, DBF4B, EPO, TMIGD2, KIR3DL3, AAMDC, IRGM, DOK6, PARD6B,
DYRK3, MAMDC4, FER1L6, OR51B6, GPX1, SERHL2, SLC35A4, MIP, TOM1L2, ZNF566, ODAPH, POU4F1, TC2N, SNN, SAMD9L, CASTOR1, AFAP1L1, CASZ1, DEFB118, TSSK6, OR51B4, CXCR3, LPO, FCRLB, PHF6,
PCSK2, SPAG9, NKX3-1, PSMB11, LZTS3, ITGA5, NLRP9, NFAM1, LAMA3, BSDC1, PAQR8, FSIP1, TCEA2, PM20D2, CITED1, RREB1, FLRT1, SACK1F, TMC2, SIX2, TEX2, CRYBB2, ICAM4, USP32, SCARB2,
SPATA19, ABHD8, TRIM54, GJA4, CCDC184, BORCS5, DUSP7, PRSS16, DMXL1, HDLBP, TRPV3, OSBPL9, ADAM9, ZFP28, GDF2, COL4A4, SLC25A1, MAP9, PSAP, VPS36, IFFO1, MAGT1, YWHAB, RASSF2, YPEL3,
MKKS, LRRD1, PAPLN, PLEKHG6, HOXA7, RAB33A, FRZB, SAMD5, EXOC2, INS, GFY, PTHLH, TSPYL4, SSH2, CDCP2, RTKN2, FGFRL1, CELF4, ZFP69, TMEM102, RGMB, HPCA, NTAN1, S100A3, CC2D1B,
SLX4, SNAI1, NKX6-1, CYB561D1, MAL, CFAP90, CTSS, TTC38, ACTR3B, EPPIN, MYL2, LMOD3, SPACA9, FAM110B, ITIH4, USP6NL, ZNF646, TSPAN7, CYP4F22, SYNE4, EFCAB12, CFH, RHOF, MLNR, DDX60,
ARL11, SCGB3A1, PCYT1B, ECT2L, CYP3A4, TECPR1, PLEKHD1, CCDC124, TRMT2A, SREK1IP1, EML2, TNFRSF18, PRRC1, P2RX4, TAAR5, GUCA2B, FBXO3, MOXD1, ITPR3, NFATC1, OR2B3, PET117, TCF7L2, SNCG, OSBPL1A,
CABCOCO1, PCDHA5, LHFPL4, CFAP45, C5orf22, PLIN2, CFAP57, ZNF358, TREML4, SETX, PNLIP, TSPAN4, XYLB, IGFBP6, VRK3, ZNF324B, PHF20L1, DMRTA1, CCDC136, CCR5, IGFL3, STPG3, VASP, PPP1R3C, CA5B,
TRMU, OR52M1, OSM, RGS9BP, AMBRA1, SLC35F2, OR2T10, TMX4, MBLAC1, EHD1, SLFN11, TSNAX, RPRD2, ETFA, SLC24A5, E2F1, TMPRSS11A, IL36A, FASN, UNC79, ZNF662, RAB37, OXCT2, AKAP6, PIP4K2A,
QPCT, ANKRD28, TMEM237, SLC9A5, RNF169, CASP14, DLG2, ARL6IP1, ENTREP1, GPAT2, COL9A1, LTK, PNPLA4, PTCRA, MGAT1, CHAC1, KCNT2, ETNPPL, TPCN2, PYHIN1, SMUG1, MAGEB2, TJP3, PLCB2, CNTNAP4,
RNF157, TKFC, THRSP, H2BC1, ZC2HC1B, IFT25, HRH2, STRN3, LDHAL6B, STRC, SLC14A1, CCL13, SPICE1, ATP6V0A2, TMPRSS12, ERVFRD-1, SMIM5, SPIN1, FAHD2A, C8orf58, HAGH, PRRC2B, PACRG, UNC5CL, GAGE12H,
RASA1, NEMF, AGO1, ZNF654, SCN8A, PRXL2A, ZNF148, MNDA, PATL1, RASGRP4, NET1, RAB11A, NWD1, MYB, PDZRN4, PROC, KCNIP1, ZNF205, TTC7A, LMNTD2, CCDC87, ALS2, MLX, KHDRBS1, RASD2,
PUS10, ACP7, SGMS2, TMEM201, SLC6A12, IQSEC2, ACD, SMIM7, TMEM44, IRAK4, ABCC10, SPTB, EFCAB7, TGFBRAP1, ZNF665, NRL, RFPL2, TMEM185B, MTCL1, CBLL1, PRSS54, WDR19, CHRDL2, HDGFL2, REC8,
PTGIS, CD274, C1orf198, TSN, SULT1A1, MUTYH, SPINK8, SHISA4, ACAP1, NDUFAF4, CITED4, NRXN3, TMEM233, SAMD7, GRM4, CASP7, PHF8, RNF175, E2F3, NLGN1, ATP12A, LCP1, TAB2, OR2W1, HEXA,
ARL4A, STK17A, GNG8, OR4E2, NFATC4, CHRD, TIMMDC1, SLC35G2, MAP3K8, ACSBG1, EPHA3, TMEM138, ATP10D, RAB2B, GUF1, RFX5, H1-8, GLP2R, ZC3H7A, CASQ2, ZYG11A, DNAJC28, PDE12, RABIF, ZNF140,
TMEM240, SGTB, ATP2B3, LMOD1, ABCB4, TMEM52B, ESYT1, SEMA4B, UBE2U, SMG8, TOP3B, NCR3, SMPD4, BTC, HRCT1, PDE6B, ARHGAP22, APIP, VANGL1, NRXN2, CACNA1H, MRGPRG, ASCC2, ZSCAN29, SIK1,
BSND, DRD3, UVSSA, BCORL1, MRC2, STX1A, VCAN, CACFD1, PPM1L, NEDD9, KCNH4, H1-2, KBTBD13, MAP2K1, OPRPN, TOP1MT, USHBP1, HIRIP3, GTSE1, RBP2, SH3TC1, CDK5RAP3, CYB561D2, SACK1C, SLMAP,
PEX1, GPR180, HJV, RRP8, ANO10, CARF, UNC45A, CERS2, MRGPRX4, HIP1R, MC5R, EPX, HMOX2, SPANXN1, OR2J2, PTRHD1, TMPPE, GAA, UCK1, UCHL5, STK38, COG7, ZW10, PROCR, MARK2,
ENKD1, ACAD10, NDUFB11, PHKG2
